congenital dyserythropoietic anemia type IVa
Danio rerio, Alliance of Genome Resources disease annotations

A congenital dyserythropoietic anemia characterized by ineffective erythropoiesis and hemolysis resulting in anemia and abnormal erythroblast morphology that has material basis in heterozygous mutation in the KLF1 gene on chromosome 19p13.13.

Identifier: DOID:0111400
Synonyms: ANEMIA, CONGENITAL, WITH HEREDITARY PERSISTENCE OF FETAL AND EMBRYONIC HEMOGLOBIN; CDA due to KLF1 mutation; CDAN4A; CDA, type IVa; congenital dyserythropoietic anaemia due to KLF1 mutation; congenital dyserythropoietic anemia due to KLF1 mutation
Parent terms: is a autosomal dominant disease; is a congenital dyserythropoietic anemia
Evidence codes: IEA electronic annotation

Associated genes (1):
- klf1 (KLF transcription factor 1): implicated via orthology, IEA based on KLF1 (Hsa)
